GOCC_OTHER_ORGANISM_CELL_MEMBRANE
Homo sapiens, MSigDB 2026.2.Hs, GO cellular component

other organism cell membrane

Exact source: GO:0044218

Members (7):
- C5 (complement C5)
- C6 (complement C6)
- C7 (complement C7)
- C8A (complement C8 alpha chain)
- C8B (complement C8 beta chain)
- C8G (complement C8 gamma chain)
- C9 (complement C9)
